CURI complex
Mus musculus, Gene Ontology annotations

A protein complex that is involved in the transcription of ribosomal genes. In Saccharomyces this complex consists of Ckb2p, Utp22p, Rrp7p and Ifh1p.

Identifier: GO:0032545
Parent terms: is a nuclear protein-containing complex
Aspect: cellular component
Evidence codes: IBA biological aspect of ancestor

Genes annotated directly (2):
- Nol6 (nucleolar protein family 6 (RNA-associated)): part of, IBA
- Rrp7a (ribosomal RNA processing 7 homolog A): part of, IBA
